# WAY-314922

Organism: Homo sapiens
Source: Probes & Drugs

Targets (4):
- AMPC: biochemical pActivity 4.55
- RORC (RAR related orphan receptor C): biochemical pActivity 4.9
- RAB9A (RAB9A, member RAS oncogene family): biochemical pActivity 5.35
- FTL (ferritin light chain): biochemical pActivity 4.55
